Reep1
Mus musculus, miEAA, miRTarBase mature

microRNAs (9):
mmu-miR-24-3p, mmu-miR-124-3p, mmu-miR-15a-5p, mmu-miR-340-5p, mmu-miR-181a-5p, mmu-miR-324-3p, mmu-miR-149-5p, mmu-miR-9-5p, mmu-miR-17-5p
